Set: chemokines
Species: Homo sapiens
Database: Harmonizome dataset GeneRIF Biological Term Annotations
Set type: biological term
Association: gene-biological term associations from literature-supported statements describing functions of genes
Measurement: association by literature curation

Genes (178):
ACKR1 ACKR2 ACKR4 ADAM17 ADIPOQ AIF1 AKT1 AOC3 APEX1 APP ARRB2 BCL6 CAMP CASP4 CCL1 CCL11 CCL13 CCL16 CCL17 CCL18 CCL19 CCL2 CCL20 CCL21 CCL22
CCL24 CCL25 CCL26 CCL27 CCL28 CCL3 CCL4 CCL5 CCL7 CCL8 CCN2 CCR1 CCR2 CCR3 CCR5 CCR9 CD209 CD38 CD44 CHRM3 CLEC7A CREB3 CRP CTSD CX3CL1
CXCL1 CXCL10 CXCL11 CXCL12 CXCL13 CXCL14 CXCL2 CXCL3 CXCL5 CXCL8 CXCL9 CXCR2 CXCR3 CXCR4 CXCR5 DMKN DPP4 EDN1 EGFR EIF2AK2 F3 GNA14 GNA15 GNAI1 GORAB
HADHAP1 HGF HIF1A HMGB1 ICAM1 IFI6 IFIH1 IFNB1 IFNG IFRD1 IKBKE IL10 IL13 IL15 IL16 IL17A IL17B IL18 IL1A IL1B IL1RN IL22 IL22RA1 IL25 IL27
IL31 IL32 IL4 IL5 IL6 IL7 IL9 IRAK1 IRF1 IRF3 IRF7 ITGA4 ITGA9 ITGAL ITGB1 ITGB2 KDR LAG3 LGALS3 MAPK14 MBL2 MIF MIR146A MMP1 MMP12
MMP2 MMP3 MMP9 MPO MRC1 MS4A2 NAMPT NFKB1 NR3C1 PADI2 PADI4 PCGF2 PF4 PF4V1 PI16 PLD1 PLD2 PPARG PPBP PTK2B PTX3 RETN RGS1 RHOA RIGI
S1PR1 SELL SIRT1 SNAP23 STAT1 STAT6 STX3 SULF2 SYK THBS1 TLR2 TLR3 TLR4 TLR5 TLR6 TLR7 TLR9 TNF TNFSF10 TNFSF12 TNFSF14 TRAF6 TSLP VCAM1 VEGFA
VIP WNT5A XCL1
